# cellular response to potassium ion

Organism: Arabidopsis thaliana
Source: Gene Ontology annotations
Aspect: biological process
Evidence codes: IEP expression pattern; IMP mutant phenotype

Any process that results in a change in state or activity of a cell (in terms of movement, secretion, enzyme production, gene expression, etc.) as a result of a potassium ion stimulus.

Genes annotated directly (3):
- MYB59 (myb domain protein 59): acts upstream of or within, IMP PMID:30760559
- PCAP1 (plasma-membrane associated cation-binding protein 1): involved in, IEP PMID:17264065
- RAP2.11 (uncharacterized protein): acts upstream of or within, IEP PMID:22406475

Identifier: GO:0035865
Synonyms: cellular response to K+ ion; cellular response to potassium
Parent terms: is a response to potassium ion; is a cellular response to metal ion
